Organism: Xenopus tropicalis
Source: Gene Ontology annotations
Aspect: biological process
Evidence codes: IBA biological aspect of ancestor

Genes annotated directly (2):
- macroh2a2 (macroH2A.2 histone): involved in, IBA
- macroh2a1 (macroH2A.1 histone): involved in, IBA

GO term: negative regulation of transcription of nucleolar large rRNA by RNA polymerase I
Any process that stops, prevents or reduces the frequency, rate or extent of transcription of nuclear large rRNA transcript mediated by RNA polymerase I.
Identifier: GO:1901837
Synonyms: down regulation of transcription of nuclear large rRNA transcript from RNA polymerase I promoter; down regulation of transcription of nuclear rRNA large Pol I transcript; down-regulation of transcription of nuclear large rRNA transcript from RNA polymerase I promoter; down-regulation of transcription of nuclear rRNA large Pol I transcript; downregulation of transcription of nuclear large rRNA transcript from RNA polymerase I promoter; downregulation of transcription of nuclear rRNA large Pol I transcript
Parent terms: is a negative regulation of transcription by RNA polymerase I; is a regulation of transcription of nucleolar large rRNA by RNA polymerase I
Regulates: negatively regulates nucleolar large rRNA transcription by RNA polymerase I
